Phenotype: Renal juxtaglomerular cell hypertrophy/hyperplasia
Species: Homo sapiens
Database: Human Phenotype Ontology gene annotations
Description: Increased number and size of the juxtaglomerular cells.
Identifier: HP:0000111
Parent terms: is a Abnormal renal glomerulus morphology

Genes with this phenotype in their diseases (2):
- KCNJ1 (potassium inwardly rectifying channel subfamily J member 1): Bartter disease type 2 (OMIM:241200)
- SLC12A1 (solute carrier family 12 member 1): Bartter disease type 1 (OMIM:601678)
